PodNet: protein-protein interactions in the podocyte(Mus musculus)
Mus musculus (genes given as human orthologs), Harmonizome dataset WikiPathways Pathways 2014

Link: http://www.wikipathways.org/instance/WP2310_r82879
Set type: pathway

Genes (306):
PDPN, STRA13, SPP1, CRK, WIF1, TLN2, RARA, ANGPTL3, LASP1, PDSS2, PSEN2, ITGB3, SMURF1, EPAS1, DDR1, KIRREL3, ITGA2, WNT1, VANGL1, DDN, CTNND1, CDKN2A, TBXA2R, NRN1, ILK,
ADIPOR1, ARRB2, IGFBP3, BCL2, ADAM10, EFNB1, ADCY1, COL4A3, KHDRBS3, ARPC3, ARPC5, ARHGAP35, LGALS1, CRIM1, ZHX3, SMARCAL1, PXN, GRB2, FRAS1, PARVA, EZR, SPTAN1, ATG5, CTTN, FCGRT,
MET, SPARC, KANK2, TGFB2, SRC, SCEL, PIK3CA, RALGPS1, ROBO2, CTNNA1, TSG101, PRKCI, EPB41L5, DVL2, PRKCA, CAPZB, NOTCH1, RAB4A, IGFBP2, BRAF, NTRK3, OCLN, ANGPTL2, PICK1, TLN1,
SULF1, BAIAP2, PRKCE, DAG1, MYO1E, FKTN, PLCE1, PLAUR, SDK1, NID1, SLC43A1, IQGAP1, APH1B, DICER1, NCK1, ZHX2, NPHS2, LAMA5, INPPL1, TGFBR2, SMAD2, PIK3R1, HEY1, NCK2, DNM2,
CDH3, ARPC4, AKT1, OLFM1, TNS2, LDB1, CASK, ZHX1, CTSV, F11R, PATJ, RPH3A, CXCL10, SMAD3, VCL, RAB3A, CXCL16, MAGI2, MC1R, CDKN1B, YES1, CFL1, PARD6A, CXXC5, PAX2,
COL4A4, VDR, RAPGEF2, PTGER4, ACTB, KIRREL2, RHOA, TGFB1, ANGPTL4, PIK3C2A, VANGL2, CAPZA1, ARHGAP24, KIRREL1, CDK5, PIK3CB, APH1A, ANGPT1, SV2B, NHERF2, CLIC5, PRKACB, ENAH, BMP7, TCF3,
CAMK2G, CTNNB1, ITGAV, LAMB2, CDK5R1, ACTR2, ITGA6, RAC1, FOXC2, CCNI, F3, BIRC5, ACTN4, IGF1, AGTR1, UCHL1, WT1, CSK, SMAD6, HIF1A, CD2AP, TGFBR1, VAV2, PTK2, PSEN1,
ITGB1, PKD2, ARPC2, NFATC3, SYNPO, HSPG2, CCN1, MAPK8IP3, SEMA3F, P4HA1, BAD, PARD3, CAMK2A, NRP1, KDR, SIRPA, PRKACA, DBN1, PLA2R1, SLC29A4, EGLN2, SULT1B1, PTGS2, SCRIB, MAGI1,
NR2F2, ARPC1B, CAMK2B, ITGA3, ITGB5, PIK3R2, CDKN1A, VHL, LAMC1, EXT1, FYN, SPTBN1, CRB2, NID2, MAFB, WWC1, WTIP, INSR, PSENEN, COL18A1, RABGEF1, SH3KBP1, RXRA, VEGFA, INF2,
TRPC6, PIK3CD, CMIP, NRXN1, YWHAB, UTRN, SEMA3A, NOTCH3, CXCL12, RAB4B, MPZ, PTPRO, PALLD, LIMS1, ROBO1, CXADR, CTNNA2, BMPR1A, RARB, IGFBP7, LRRC7, CCN2, MYH10, CCND1, MAP1LC3A,
PPP3CA, COQ6, PAK2, CAMK2D, CGN, TAGLN, CAPZA2, PLEKHH2, BCAM, RBPJ, SLC4A1, BCAR1, LMX1B, PAK1, SMAD7, TGFB3, AGRN, PLCG1, JUP, FAT1, SP1, KRT7, NCSTN, CBL, GNE,
TJP1, ITGB4, SHC1, MYH9, CD151, RIPOR1, DNM1, SH2D4A, BMP4, DNM3, COL4A5, MYOC, CYP26A1, NOTCH4, CTNNA3, CFH, TCF21, PDCD6IP, IGF1R, ARHGDIA, ACTR3, LIMS2, KCNMA1, VASP, SNAI1,
IGSF5, NCKIPSD, HIF1AN, NOTCH2, EGLN3, NPHS1
